Phenotype: Hypoplastic ventricle
Species: Homo sapiens
Database: Human Phenotype Ontology gene annotations
Description: A congenital defect characterized by underdevelopment of a ventricle of the heart.
Identifier: HP:0001961
Synonyms: Underdeveloped cardiac ventricle
Parent terms: is a Abnormal heart morphology
Child terms with annotated genes: Hypoplastic left ventricle (52); Hypoplastic right ventricle (3)

Genes with this phenotype in their diseases (3):
- CHRNA1 (cholinergic receptor nicotinic alpha 1 subunit): lethal multiple pterygium syndrome (OMIM:253290)
- CHRND (cholinergic receptor nicotinic delta subunit): lethal multiple pterygium syndrome (OMIM:253290)
- CHRNG (cholinergic receptor nicotinic gamma subunit): lethal multiple pterygium syndrome (OMIM:253290)

Further genes annotated to more specific terms (55):
ARHGAP31, B3GLCT, CCDC22, CDK8, CFAP53, CIROP, CIROZ, COQ4, CPLANE1, CREBBP, CTU2, DAW1, DEPDC5, DPYSL5, DTNA, DVL3, EP300, FBXO22, FLI1, FOXF1, FRA16E, GATA4, GATA5, GATA6, GJA1,
GNB2, H3-3B, HAAO, HYAL2, IFT27, KDM6A, KMT2D, KYNU, MCTP2, MKKS, MYRF, NADSYN1, NKX2-5, NOTCH1, NR2F2, PAH, PKD1L1, PLXND1, ROBO4, SMAD6, SPOP, STAG2, TBX1, TBX5, TMEM218,
TRAF7, VPS35L, WASHC5, WT1, ZIC3
